# PTF1A (pancreas associated transcription factor 1a)

Organism: Homo sapiens
Source: ChEA3, ARCHS4 co-expression library
Content: the 300 genes whose expression follows the factor's most closely across public RNA-seq samples

Co-expressed genes (300):
CPA2, PNLIPRP1, CELA3A, CTRC, CTRB1, GP2, SYCN, CELA3B, CTRB2, PNLIPRP2, PLA2G1B, CELA2A, CLPS, SERPINI2, CTRL, PRSS1, PRSS3, REG3G, PRSS2, KLK1, RBPJL, PRSS3P2, CPA1, CELA2B, PDIA2,
PNLIP, SPINK1, CEL, CPB1, ERP27, AMY2A, REG1B, PRSS3P1, AMY2B, SDHDP1, CELP, AQP12B, AQP12A, TMED6, REG1A, FAM3B, GNMT, AMYP1, TMED11P, TMEM52, CUZD1, REG1CP, GATM, AKR7A3, GUCA1C,
LGALS2, CLPSL1, PRSS3P4, RNF186, TCEA1P4, PM20D1, REG3A, GPHA2, AADAC, IL22RA1, RPP40P2, EPB41L4B, AQP8, KIRREL2, HES5, GSTA7P, OFD1P1Y, GCSHP1, DSTNP5, BNIP3, DPEP1, FKBP4P6, PLIN5, KRT18P36, RARRES2,
MT1E, MT1G, TPST2, KRT17P3, UNC93B3, NR5A2, C2CD4B, IFRD1, EGF, SLC43A1, COMTD1, HOMER2, NAGS, SDAD1P2, FGL1, GJC3, B9D2, RCL1, ACADL, ANXA10, RBP1, SLC39A5, SEL1L, TRIM50, GSTA2,
PCDHB6, ZFR2, SEC16B, RAB11FIP1, PRDX4, GRAMD4P6, RHOXF1P3, ARC, BICDL2, GSTA1, MT1A, TCEA3, LARP1P1, HSP90AA4P, IMPA2, RPL23AP31, FTH1P6, CYB5A, ANKRD37, MTCO1P28, TRIM53BP, OR6M2P, TEX11, SERPINA3, ARL14,
OAF, SHC2, NRG4, MTUS1, HPN, RPL7P14, NR1D1, DEFB1, NANOGP4, EEIG1, SPAG4, ONECUT1, OFD1P2Y, TC2N, SNW1, NR0B2, ISCA1P1, PAX3, GRAMD1B, ARFGAP3, MORF4, MT1M, PAIP2B, PRSS3P3, RPL39P26,
AADACP1, SERPINA4, DHRS12, AMY1B, SERPINB1, B3GNT6, LHB, COBLL1, HEYL, MBNL2, PRSS44P, UGDH, MT1JP, SIGLEC11, TMEM97, SYVN1, SLC38A5, UAP1, SLC30A2, RHOXF1P1, PRDM13, IGHD1-1, IGHD1-14, IGHD1-20, IGHD1-26,
IGHD1-7, IGHD1OR15-1A, IGHD1OR15-1B, IGHD2-21, IGHD4-11, IGHD4-17, IGHD4-23, IGHD4-4, IGHD4OR15-4A, IGHD4OR15-4B, IGHD5-12, IGHD5-18, IGHD5-24, IGHD5-5, IGHD5OR15-5A, IGHD5OR15-5B, IGHD6-13, IGHD6-19, IGHD6-25, IGHD6-6, IGHD7-27, IGHVIII-22-2, TRBD1, TRDD1, TRDD2,
TRDD3, NMTRS-TGA3-1, HES6, TRIM60P10Y, ELOCP4, IGHD3OR15-3A, IGHD3OR15-3B, ELOCP13, KRTAP5-14P, TSPY21P, YWHAEP2, CLNK, ALDH1L2, BHLHA15, TSPY16P, SMIM22, MTND3P3, IGHD2OR15-2A, IGHD2OR15-2B, BORCS8, AMD1P4, ELOCP9, ZNF395, CDY8P, OR5AK2,
NACAD, PLPP6, ZNF441, MTND3P20, GCAT, IGHV3-54, RPL23AP70, KCTD14, ELOCP10, ELOCP34, GIPC2, CRACR2B, ZNF98, TM4SF1, GAMT, FUT1, IGKV2D-36, DELEC1, KCNK3, SEC61B, RPSAP69, SLC2A10, SPX, SLC16A12, EVA1A,
DYM, ARHGDIG, SH3BP4, ICA1, MTND2P6, DNAJB9, IGBP1, UBE2FP1, RPS10P16, NUCB2, RAMP1, CRIPTOP1, RPSAP70, USP9YP24, SERP1, ZNF706, BRK1P2, MSX1, SH3YL1, GADD45A, GPR160, FAM110C, GRID2IP, BMS1P1, RBM44,
UBE2D1, PPP2R2D, FHIP1A, RPRML, POLR1D, ISCA1P3, OR5W2, IGHVII-67-1, GDF10, SLC38A6, ZFAND2A, CARD10, PCYT1B, RFK, SPSB4, GPR179, HES4, CHMP4C, LNX1, LRRC74A, UBE2V1P7, AZGP1, TIFA, KRTCAP3, CXCL3
